Disease: retinitis pigmentosa 100
Species: Xenopus tropicalis
Database: Alliance of Genome Resources disease annotations
Description: A retinitis pigmentosa characterized by the onset of night blindness in childhood or young adulthood, followed by progressive visual field constriction and that has material basis in compound heterozygous mutation in the TBC1D32 gene on chromosome 6q22.
Identifier: DOID:0061298
Synonyms: RP100; TBC1D32-RELATED DISORDER
Parent terms: is a autosomal recessive disease; is a retinitis pigmentosa
Evidence codes: IEA electronic annotation

Associated genes (1):
- tbc1d32 (TBC1 domain family member 32): implicated via orthology, IEA based on TBC1D32 (Hsa)
